microRNA set: SH3RF1
Species: Homo sapiens
Database: miEAA, miRTarBase mature

microRNAs (19):
hsa-miR-765, hsa-miR-4756-5p, hsa-miR-6510-5p, hsa-miR-296-3p, hsa-miR-6165, hsa-miR-4441, hsa-miR-7106-5p, hsa-miR-1321, hsa-miR-5700, hsa-miR-4270, hsa-miR-4668-5p, hsa-miR-4784, hsa-miR-4739, hsa-miR-6754-5p, hsa-miR-3150b-3p, hsa-miR-4690-5p, hsa-miR-6783-5p, hsa-miR-586, hsa-miR-128-3p
